Organism: Rattus norvegicus
Source: miEAA, GO Annotations indirect mature

microRNAs (3):
- rno-miR-126a-3p
- rno-miR-126a-5p
- rno-miR-203a-3p

microRNA set: response to stilbenoid (GO:0035634)
